# leukotriene D4 biosynthetic process

Organism: Macaca mulatta
Source: Gene Ontology annotations
Aspect: biological process
Evidence codes: IBA biological aspect of ancestor; IEA electronic annotation

The chemical reactions and pathways resulting in the formation of leukotriene D4.

Genes annotated directly (1):
- LOC720345 (glutathione hydrolase 5 proenzyme): involved in, IBA; IEA

Identifier: GO:1901750
Synonyms: leukotriene D4 anabolism; leukotriene D4 biosynthesis; leukotriene D4 formation; leukotriene D4 synthesis
Parent terms: is a leukotriene biosynthetic process; is a sulfur compound biosynthetic process; is a fatty acid derivative biosynthetic process
